Gene list: CMV antenatal infection
Species: Homo sapiens
Database: Enrichr library Rare Diseases AutoRIF ARCHS4 Predictions
Set type: genes associated with a disease
Resource: https://amp.pharm.mssm.edu/geneshot/

Genes (200):
A2M, ABCB11, ABCB4, ABCD1, ABCG5, ABCG8, ACAA1, ACOT12, ACOX2, ACSM5, ADH1A, ADH4, ADH6, AFM, AGT, AGXT, AGXT2, AKR1C4, ALB, ALDH4A1, AMBP, AMDHD1, ANG, ANGPTL3, AOX1,
APCS, APOA2, APOA5, APOC1, APOC2, APOC3, APOC4-APOC2, APOF, APOH, APOM, ARG1, ASGR1, ASGR2, ASL, ATRN, BHMT2, C1QC, C1R, C1RL, C1S, C2, C2orf72, C3, C3P1, C4A,
C4B, C4BPA, C5, C6, C8A, C8B, C9, CD14, CD68, CFB, CFHR2, CFHR3, CFHR4, CFHR5, CFI, CIDEB, CLCN7, CORO1B, CPB2, CPN1, CTSA, CTSZ, CYP27A1, CYP2A6, CYP2C8,
CYP2C9, CYP2D6, CYP2E1, CYP4A11, CYP4A22, CYP8B1, DPP7, DPYS, EHHADH, EPHX1, F11, F12, F13B, F2, F7, F9, FCGRT, FCN2, FGA, FGB, FGG, FGL1, FMO3, FMO5, FTCD,
FURIN, GAA, GCKR, GJB1, GLUD1, GLYAT, GLYCTK, GNMT, GRINA, GRN, GYS2, H6PD, HAO1, HAO2, HGD, HGFAC, HMGCS2, HPD, HPN, HPR, HPX, HSD17B6, INHBC, ITIH1, ITIH2,
ITIH3, ITIH4, KNG1, LAMP1, LPA, LRG1, LRP1, MAN1B1, MAN2B1, MAT1A, MBL2, MGAT1, MST1, MST1P2, MTND4P20, NAGLU, NAT2, NR1I2, NUCB1, OAF, OIT3, ORM1, ORM2, PAH, PC,
PGLYRP2, PLA2G12B, PLG, PLGLB2, PON1, POR, PROC, PRODH2, PSAP, PXDC1, RAB5C, RBP4, RGN, RP4-608O15.3, RP5-966M1.6, SAA4, SDF4, SDS, SEC16B, SELENOP, SERPINA1, SERPINA4, SERPINA7, SERPINC1, SERPIND1,
SERPINF2, SLC13A5, SLC22A1, SLC22A7, SLC25A47, SLC2A2, SLC66A2, SLC7A7, SLCO1B1, SLCO2B1, SMLR1, TAT, TDO2, TF, TMBIM1, TMT1A, TOM1, TTYH3, UGT1A3, UGT1A4, UGT2B10, UGT2B4, UGT2B7, UROC1, VTN
